Gene list: PMC9706185-Table 5.xlsx-Sheet1-down DEmRNA
Species: Homo sapiens
Database: Enrichr library Rummagene signatures
Study: PMC9706185
Set type: gene sets mined from supplementary tables of open-access papers
Resource: https://rummagene.com/

Labelled down (192):
ABHD17B ABHD18 ABRACL ADAM23 ADSS2 AFF1 AGAP1 ALOX5AP ANKRD17 ANO1 ANP32B ANP32E ARHGAP12 ARMC1 ATAD5 ATP2B1 ATXN10 B3GNT5 BCAT1 BCL11B BCL6 BCO1 BEND3 BLCAP BRCA1
BRSK2 C1GALT1 C1QTNF2 C1R C8orf44-SGK3 CAMK2D CASP3 CBFB CBX4 CCDC25 CCL19 CCL4 CCL4L1 CCL4L2 CCNJ CCP110 CDC45 CDR2 CEP192 CERS5 CKS2 CMTM4 CNNM2 CNTFR CYRIA
CYTH3 DACH2 DAZAP1 DDX60 DENND1B DERL1 DGKZ DNM1L DPP10 DRAM1 DTX3L DUSP16 ECI2 EDEM3 EHD3 EHD4 ELK3 EOGT EPN2 ETV6 EZR FAM91A1 FAS FGFR2 FGL2
FHIP1B FN1 FRYL GCLC GLCCI1 GMFB GOLGA3 GSAP GUCD1 GUSB HIF1A IFNGR2 IGF2BP2 IKBKE ING4 IPO7 IPPK ITSN1 KAT14 KCNB2 KCNMA1 KDM4B KIAA1191 KIF13B KIF23
KIF3B LAMP5 LMO2 LRRC8C LYN MAP1LC3B MAP1LC3B2 MCM2 MFSD11 MMD MOCS1 MPP7 MTHFR MTMR2 NAMPT NAP1L1 NARS1 NBN NKX2-3 NLRC5 NSMF NTRK2 NUDC NXPE3 OLFML2A
PCGF5 PCNP PCYOX1 PDP1 PDXK PHC3 PHF10 PLA2G15 PLCL1 PPCS PPP1R21 PRDM1 PRDM16 PSMA1 PTPN13 PTPN2 PTPRE PUM1 RAB39A RAB4A RAP1GAP2 RBPMS2 RCOR3 REXO4 RFFL
RIF1 RIMKLB RPRD1A RRBP1 SAMHD1 SCFD1 SDC2 SGK3 SH3PXD2A SHISA2 SLC49A3 SNX13 SNX8 SPHKAP SPPL2A SPSB1 SRPK2 SSBP3 STAT1 SYBU SYT1 TAB2 TAF4B TARDBP TDRP
TESK2 TFR2 TMEM123 TMEM135 TMEM150C TMEM263 TMEM86A TNFRSF25 TOB1 TOB2 TPCN1 TRAF3 UBAC2 UBASH3A USP34 ZHX3 ZNF652
